# Influenza Viral RNA Transcription and Replication

Organism: Homo sapiens
Source: Harmonizome dataset Reactome Pathways 2024
Set type: pathway
Association: protein-pathway associations from curated pathways
Measurement: association by literature curation

Genes (142):
- NUP43 (nucleoporin 43)
- RPLP2 (ribosomal protein lateral stalk subunit P2)
- RPL36A (ribosomal protein L36a)
- RPL37 (ribosomal protein L37)
- DNAJC3 (DnaJ heat shock protein family (Hsp40) member C3)
- RPL3 (ribosomal protein L3)
- PBRM1 (polybromo 1)
- NUP42 (nucleoporin 42)
- RPS4Y2 (ribosomal protein S4 Y-linked 2)
- GTF2F1 (general transcription factor IIF subunit 1)
- POLR2F (RNA polymerase II, I and III subunit F)
- RPS4Y1 (ribosomal protein S4 Y-linked 1)
- NUP205 (nucleoporin 205)
- NUP54 (nucleoporin 54)
- RPS21 (ribosomal protein S21)
- RPL39 (ribosomal protein L39)
- RPL22 (ribosomal protein L22)
- RAE1 (ribonucleic acid export 1)
- POLR2C (RNA polymerase II subunit C)
- RPS18 (ribosomal protein S18)
- RPL4 (ribosomal protein L4)
- POLR2E (RNA polymerase II, I and III subunit E)
- RPS11 (ribosomal protein S11)
- RPSA (ribosomal protein SA)
- RPS27L (ribosomal protein S27 like)
- RPS12 (ribosomal protein S12)
- RPL28 (ribosomal protein L28)
- GNL3 (G protein nucleolar 3)
- POLR2I (RNA polymerase II subunit I)
- RPS23 (ribosomal protein S23)
- UBA52 (ubiquitin A-52 residue ribosomal protein fusion product 1)
- RPLP0 (ribosomal protein lateral stalk subunit P0)
- NUP210 (nucleoporin 210)
- POLR2G (RNA polymerase II subunit G)
- FAU (FAU ubiquitin like and ribosomal protein S30 fusion)
- RPL13 (ribosomal protein L13)
- RPL36AL (ribosomal protein L36a like)
- RPL14 (ribosomal protein L14)
- RPL30 (ribosomal protein L30)
- RPL37A (ribosomal protein L37a)
- RPS7 (ribosomal protein S7)
- RPL35A (ribosomal protein L35a)
- RPL23A (ribosomal protein L23a)
- SEH1L (SEH1 like nucleoporin)
- NUP85 (nucleoporin 85)
- RPL5 (ribosomal protein L5)
- RPL15 (ribosomal protein L15)
- NUP62 (nucleoporin 62)
- RPL31 (ribosomal protein L31)
- RPS19 (ribosomal protein S19)
- RPS5 (ribosomal protein S5)
- RPS3 (ribosomal protein S3)
- RPL10 (ribosomal protein L10)
- RPS3A (ribosomal protein S3A)
- TPR (translocated promoter region, nuclear basket protein)
- RPL6 (ribosomal protein L6)
- RPS9 (ribosomal protein S9)
- POLR2H (RNA polymerase II, I and III subunit H)
- RPL22L1 (ribosomal protein L22 like 1)
- NUP133 (nucleoporin 133)
- NUP107 (nucleoporin 107)
- POM121C (POM121 transmembrane nucleoporin C)
- GRSF1 (G-rich RNA sequence binding factor 1)
- RPL21 (ribosomal protein L21)
- NUP98 (nucleoporin 98 and 96 precursor)
- RPL8 (ribosomal protein L8)
- RPL7 (ribosomal protein L7)
- XK (X-linked Kx blood group antigen, Kell and VPS13A binding protein)
- SEC13 (SEC13 homolog, nuclear pore and COPII component)
- POLR2K (RNA polymerase II, I and III subunit K)
- NUP93 (nucleoporin 93)
- RPS17 (ribosomal protein S17)
- RPL38 (ribosomal protein L38)
- POLR2D (RNA polymerase II subunit D)
- POLR2L (RNA polymerase II, I and III subunit L)
- RPL32 (ribosomal protein L32)
- RPS6 (ribosomal protein S6)
- RPL26 (ribosomal protein L26)
- RPL10L (ribosomal protein L10 like)
- ZNF384 (zinc finger protein 384)
- RPLP1 (ribosomal protein lateral stalk subunit P1)
- RPL24 (ribosomal protein L24)
- POLR2A (RNA polymerase II subunit A)
- NUP155 (nucleoporin 155)
- RPS27 (ribosomal protein S27)
- RPL11 (ribosomal protein L11)
- RPS16 (ribosomal protein S16)
- RPL26L1 (ribosomal protein L26 like 1)
- RPL9 (ribosomal protein L9)
- RPS27A (ribosomal protein S27a)
- GTF2F2 (general transcription factor IIF subunit 2)
- RPS28 (ribosomal protein S28)
- NUP188 (nucleoporin 188)
- RPS25 (ribosomal protein S25)
- NUP50 (nucleoporin 50)
- PARP1 (poly(ADP-ribose) polymerase 1)
- RPS4X (ribosomal protein S4 X-linked)
- NUP160 (nucleoporin 160)
- IPO5 (importin 5)
- RPS20 (ribosomal protein S20)
- RPL29 (ribosomal protein L29)
- RPL12 (ribosomal protein L12)
- RPL18A (ribosomal protein L18a)
- RPL19 (ribosomal protein L19)
- RPS2 (ribosomal protein S2)
- RPS26 (ribosomal protein S26)
- RPL41 (ribosomal protein L41)
- BLOC1S6 (biogenesis of lysosomal organelles complex 1 subunit 6)
- RANBP2 (RAN binding protein 2)
- RPS10 (ribosomal protein S10)
- RPS13 (ribosomal protein S13)
- RPS15 (ribosomal protein S15)
- RPL27A (ribosomal protein L27a)
- RPL35 (ribosomal protein L35)
- AAAS (aladin WD repeat nucleoporin)
- RPS29 (ribosomal protein S29)
- RPS15A (ribosomal protein S15a)
- RPL17 (ribosomal protein L17)
- POLR2J (RNA polymerase II subunit J)
- RPL34 (ribosomal protein L34)
- RPS14 (ribosomal protein S14)
- RPS8 (ribosomal protein S8)
- NUP88 (nucleoporin 88)
- RPL36 (ribosomal protein L36)
- POLR2B (RNA polymerase II subunit B)
- RPL13A (ribosomal protein L13a)
- RPS24 (ribosomal protein S24)
- POM121 (POM121 transmembrane nucleoporin)
- RPL39L (ribosomal protein L39 like)
- RPL23 (ribosomal protein L23)
- NUP214 (nucleoporin 214)
- RPL10A (ribosomal protein L10a)
- RPL27 (ribosomal protein L27)
- NUP153 (nucleoporin 153)
- RPL3L (ribosomal protein L3 like)
- NUP37 (nucleoporin 37)
- RPL7A (ribosomal protein L7a)
- RPL18 (ribosomal protein L18)
- NUP35 (nucleoporin 35)
- NUP58 (nucleoporin 58)
- HSP90AA1 (heat shock protein 90 alpha family class A member 1)
- NDC1 (NDC1 transmembrane nucleoporin)

Link: https://reactome.org/PathwayBrowser/#/R-HSA-168273
